# digestive gland (part 2 of 2)

Organism: Homo sapiens
Source: TISSUES (Jensen lab), knowledge channel; confidence from 1 to 5
Aspect: BrendaTissueOBO

A gland, such as the liver or pancreas, that secretes into the alimentary canal substances necessary for digestion.

Genes annotated directly: confidence 4, UniProtKB-RC, continued:
NUP153, ZIC1, SARNP, EFNA1, XPO7, CNTRL, MOCS2, RPP30, H4C2, BCORL1, OXSR1, BCAS3, INTS12, NEURL1B, CAPN2, TBC1D2B, PDCD6IP, RAMP2, ATG9A, TTPAL, FABP3, MED13, PI4KA, HDAC6, FMN1,
SAMHD1, PLIN3, ZNF583, MTCH2, SLK, GART, ELF2, MARCHF6, ITGA9, IL1RN, TBC1D10A, NID1, CEACAM1, CABIN1, RARB, MAP3K5, KCNK16, HNRNPA3, CXCL11, UFL1, EEF1B2, JPH2, PTPRN, VIPAS39, TBL1XR1,
ARID1B, NPRL3, PTGES, AMOTL1, GSDMD, DKC1, DDX1, SFSWAP, PSMB4, UPF1, VIRMA, ATP6AP2, NECTIN2, SLC25A17, GGCT, DPT, NUMA1, IWS1, CLNS1A, TPR, PSMD1, CYBB, CYSRT1, EPCAM, RSPRY1,
BRAP, CLDND1, SULF1, CMPK1, ADM, ING5, DLG1, DHRS4, ASPDH, TAT, DGKZ, SYNRG, ITFG1, EIF3L, CCK, 61E3.4.4-001, HPGD, METTL3, NEO1, TPI1, SNRNP35, DPP4, HDAC7, GSTT2B, IDI1,
PXMP4, SNRNP200, CEPT1, RAD17, ZNF608, EPB41L3, TKFC, GSTT2, SLC35E3, FAH, PA2G4, RABEP2, MYCBP2, MCRS1, FCER1G, H4C6, NCEH1, PTGFR, IST1, IL1RAPL2, CMTM4, ECI2, UGT1A1, RNF19A, UNC93A,
MAP1S, REG3G, PHRF1, UAP1, KRT2, HAVCR2, GBF1, UMPS, ICE1, PDCD6, RBMXL1, DEFA3, ST6GAL1, H4C11, PRG2, LMCD1, KIRREL1, ITGAM, ALDH3A2, NAALADL2, TNPO3, EBI3, CNN3, GTF2F1, NEMP1,
ATN1, ATOX1, DUSP22, SEC14L1, TRIM33, ZNF483, CYP2R1, ACY1, PLPBP, AP1G1, MED12, S100A10, DCTN1, HADHB, TOMM40, ATP1B2, TRIM11, BZW1, BAZ2A, PPP1R14A, SCARB1, RILPL1, ABCC1, CYP2A6, SH3BP4,
P4HA1, RB1CC1, DNM2, LARP7, ANXA9, ZNF609, ADH1A, ERLIN1, DENND2D, SIPA1L3, RPL14, STUB1, SLC17A2, NUPR1, HECTD1, MCOLN1, ESRP2, MCEE, DUOX2, KCTD3, HNRNPA2B1, HBZ, IRS1, GCKR, COPS7A,
LBP, DDX42, TGFBI, ACAT1, SBF2, TPP1, MTMR3, USP5, PCGF6, CORO1A, CLC, LRRC41, ACOT12, ATP5F1B, RAB25, SNX1, NEMF, BAG4, NOLC1, EFHD2, ATAD1, WDHD1, SLCO1B3, VPS52, MTCH1,
TOR1AIP1, PBLD, SEC63, TXNDC12, EXOC4, PODN, FBXO2, LRPPRC, ARRB1, BTN3A3, ATXN2L, ERRFI1, YARS1, UBA6, CAB39, RAB3IL1, LMF1, SAA2, FBXO4, RPRD1B, MPZL2, CRHBP, MYRIP, UGDH, BNIP1,
SUMO1, CYB561A3, SF3B3, BRWD1, DHX29, ATP8B2, PPL, DDX18, CDS2, ACP1, ADAM17, SFXN5, FOS, ATP1A1, RBM17, SDR9C7, HBQ1, NOS2, KAT6A, LANCL2, SLC4A1, PTGER1, SHROOM3, TBC1D9B, CGN,
VAPB, NDRG3, RECQL5, PTPRS, SYPL1, XAB2, RPL18, HMOX2, CPNE2, KLC4, MRPL14, ARFGAP3, STT3A, ABCG5, CYP7A1, FAM8A1, MIEF1, NSFL1C, MRPL52, SLC25A19, STAT2, ANLN, NLN, CXCR6, SLC51B,
PNP, ZFPM1, GNB1, PANK2, BAIAP2, HLA-C, SOD3, TCEA3, SOX13, SEC14L2, RNPC3, FGFBP1, TPM1, PCYT2, PLBD2, SRI, VPS13A, ITIH3, ENGASE, VPS4B, PKN2, CHST3, SULT1B1, TBC1D15, NKX6-1,
CREG1, EIF2B5, CENPA, CREBBP, WWC1, STAB1, MATR3, GSTP1, ECHDC1, KLC2, ARGLU1, PPIL3, CHMP4A, ZNF326, UCHL5, RHBDF2, SIAH1, HDAC4, ACAA2, CCL20, BIN2, CYP2C19, ZMYM3, BRPF1, CHMP4B,
QKI, IL13RA1, ACLY, BOLA3, TIMMDC1, PRRC1, KAT2A, RPS27A, BACE1, TPSAB1, TUBA1C, ELOC, UQCR10, TBKBP1, ESYT1, PINX1, FXYD5, SEL1L, PLXDC2, FAM120A, GZMB, CD2AP, APOC3, PLA2G1B, KANK2,
GCFC2, RNH1, VARS1, LDAH, GYG2, PPM1B, M6PR, STARD10, RNF213, SEC13, GIPC1, SIVA1, MAZ, SERBP1, EHD3, ZNF112, ARPC5, UNC45A, LEFTY1, SEC24B, PCDH12, MTRR, PDXK, INPP5D, KLHL7,
CLPTM1L, ADH5, BAHD1, CELF1, PCIF1, MBD2, NAPSA, PUM2, SAR1B, LRRC47, PSMC4, TIMM13, DNAJB9, CD55, AGMAT, FUCA1, H1-5, TIPE2, SUDS3, NMD3, ADA2, BAP1, TPT1, ABCD2, SPTAN1,
ARHGAP17, MAP4K5, AKT1, NRIP1, STK11IP, SPG11, PSIP1, CD2, DPM1, CETP, RAP1GAP, KPNA6, SLC37A2, SGCE, NUP85, KMT2E, HCAR3, EIF3M, LAMP2, LTA4H, INHBE, PECR, FOXRED1, H2BC12, ADIRF,
HMBOX1, SPAG16, TRIM35, SERPIND1, PAPSS2, CNP, CAMKK1, NID2, ZNF740, NUSAP1, PRAP1, ABAT, CCDC47, HNRNPD, TRIP6, NCBP3, TCOF1, EMD, GDA, DHX15, AFDN, RPL31, SLC12A7, DNTTIP2, INTS13,
ELANE, ANKFY1, RARS1, ZBTB1, TMX2, SAFB2, GIMAP4, ID2, NAPRT, CCDC6, PDLIM1, FAM171A1, RBM15, RAB9A, MAPK13, RXRA, ERAP1, STRIP1, SLPI, HOOK1, PARS2, WDR59, GAA, ABCA6, EIF2B3,
PREX1, ARID2, IGFBP6, MTMR12, PTPRU, FRYL, NONO, CD5L, NAV1, DYNC1I2, PFDN2, PCK2, TIMM8A, CGNL1, B4DQ47_HUMAN, EIF4EBP1, RRP1B, CCL16, CD200R1, RFESD, SMN2, CYP3A5, PRKAR2A, CTRB1, ALDH2,
SLC2A10, CNOT8, CSF1R, CARMIL2, SEC11C, IRF2, TPX2, UGP2, PCBP2, SMC3, ERCC6L2, DARS1, PSMB3, KAT2B, RAVER1, SLC25A31, WDR74, UBB, QPCT, ZNF468, PRKACB, CCL23, CTDP1, MGLL, MTA1,
MSL1, LYPLAL1, ERBIN, RNPEPL1, ZHX2, STRN3, SQLE, MTFR1, POF1B, TCF7L2, RREB1, TESPA1, EPB41L2, MASP2, SLC10A5, DUSP6, SIPA1L2, MYL6, ALKBH1, EXOC1, P2RY11, SNX9, KPNA1, SIRT1, OAS2,
TYR, SELENON, LSM14A, HSPE1, FBH1, UBE2J1, ERP29, HPSE, TPK1, MTG1, TAOK1, VPS35L, PALM2AKAP2, RBM25, SLC44A1, TFAP2C, OSBPL2, APOB, KTN1, MTIF2, MT2A, ZCCHC8, HKDC1, SLC35D4, MPC1,
TCEAL8, L2HGDH, BPNT1, CHD8, ACADS, PHIP, PPHLN1, GTF2A1, SIRT7, UTP14A, HCK, FDPS, NECAB3, PYURF, RNPEP, ITGB5, MVD, YIPF1, SLC52A3, RIPK1, UBXN2A, DIP2B, SQSTM1, SPTB, GCGR,
MAP7D1, MMUT, AIMP2, MEF2D, PLCB3, ABI1, GPNMB, TOP1, SNTA1, SLC1A2, GAL, MAOB, ANKIB1, REEP5, EMC10, ITGB6, ADGRE5, FH, NUP50, C4BPA, PARD3, HADH, KMT2C, CTDSPL2, CAPRIN1,
FOXA1, TMT1A, NDUFS5, MCM8, CCT6A, CHDH, CYB561D2, ZEB2, TAF12, AQR, ABCA2, LDLR, ACSS2, RPL3, EMC4, ZFYVE9, APOH, RPS3, SLC12A4, PPP1R7, FAM241B, LRPAP1, CLOCK, BHMT, TOR1B,
NHP2, WAS, PAXBP1, IL4I1, PLA2G2D, NDUFA8, NDUFB11, SCAF8, APOC1, GALNS, DNAJB4, CTBS, CHGA, OPA3, RPL38, EXOSC9, GGA1, ZC3HAV1, RBM3, ADHFE1, RHNO1, FOXA2, FRZB, FAM234A, FERMT2,
ACP6, OGN, SORBS1, FSCN1, GZMM, DENND4C, NRG4, SENP2, MASP1, CD63, GNS, ITGA11, ZNF598, CIAPIN1, PON2, PML, ANXA6, TTC7A, ARFGEF1, MLF2, HAX1, SDHD, EMP1, HRH2, ERFE,
SKIC3, SSR2, CDC42EP4, DHX30, ABCC2, SH2B1, RNASE4, CHAMP1, COPS6, TMEM182, MYH14, DTYMK, RSL24D1, DNMT1, HUWE1, AAAS, ASB11, CPN1, ARL6IP4, VAMP7, RHPN2, BAAT, SIRT3, NUDCD2, NIT1,
AFG3L2, ZBTB3, CYP4F2, USP9X, ANXA13, FNBP1, ARHGAP31, CDK14, KIFAP3, CEP120, APOF, KAT5, PRKAR2B, TGOLN2, CDYL, NFIC, DYNC2I1, CPTP, ATP2B4, ATP5MC1, MTA2, PRKCSH, GAD1, JMJD1C, KHDC4,
TNNC2, ITGA4, WWOX, ZNF628, ELMOD2, DHCR24, ACAT2, SCLY, WASHC3, CCNYL1, C3, MAN1C1, ARHGAP26, EFNB3, XRCC1, MTSS2, DKFZP686D09174.1-001, PRKAA1, FGFR1, HDAC1, BRF1, AMT, ACBD3, ACIN1, NQO1,
ZRANB2, RAPGEF1, PLXNA2, APBB2, MON2, N4BP1, BUD13, MEN1, LIPH, OAS1, PDCD4, EHBP1, HOGA1, ITPKB, ADGRL2, IGFALS, MOSPD3, IARS1, GPLD1, GET3, TLE4, TRAPPC12, PTPRC, C1QBP, CD1D,
IRF1, NR5A2, SLC35A2, HNRNPR, MAGI1, OPA1, SAA1, FRY, BICD2, ZNF280D, NOB1, SLCO2B1, HIF3A, EIF6, XYLB, DIDO1, TOE1, ROBO4, E9PJC4_HUMAN, AKAP11, TWF1, SNRPG, ELF1, FGF1, SSH1,
ATP11C, PTPN12, FOXJ2, MARS1, B7Z8C9_HUMAN, MCCC2, AGL, ARCN1, FLNA, DIO1, SERPINA5, GPD1, MAN2A1, ABCA9, TLR1, GCLC, NIF3L1, FBXO38, TRAPPC8, MED20, KHSRP, OGDHL, ACTR1B, GALE, ANK1,
CPSF6, CCDC86, KYNU, LSS, ERO1A, GLCCI1, CREB3, MS4A6E, CKM, SAE1, MAPRE1, PARP11, WNK3, HMGCS1, CALM3, BLZF1, ALDH9A1, IBTK, DYNC1H1, CYB5R3, HDAC2, ZFAND6, C9orf78, MICALL2, SASH1,
OTUD4, CYP2A7, CCNY, GNB2, ISL1, MAVS, GPN1, PIK3C2A, PHKG2, USP8, CTSL, URI1, DPH2, DNAJC8, CAMK4, GRINA, THAP10, ACE, IQSEC1, SALL1, KDM4B, HLA-A, RPS11, MT1F, ACAP2,
FAS, LSP1, RNF139, PLCD3, SRP72, BASP1, MED1, DHRS2, CD248, TRIM56, PABPC4, SEC23A, ZNF395, RPL23A, SREBF1, SKAP1, ALS2CL, CYFIP1, SIRT2, KRT6A, CPOX, GLYATL1, GFPT1, PRELP, SRSF10,
CCN2, LRG1, GSK3A, APOC2, VAMP3, COL6A1, THBS3, LECT2, ALDH3A1, PAK1, TRIM5, GP9, SRSF11, MYO1B, ZNF829, PRDM2, SEC31A, TTYH3, SRP14, GDI1, OSBP, COPA, CYP51A1, NPLOC4, PRKCA,
PUM1, VPS37A, WWTR1, GNAQ, APOBEC2, ADGRL4, LUZP1, NRP1, PRKG2, METTL13, TRIM2, TKT, ABCD1, THNSL1, GJA4, SETDB1, CIC, MRGPRD, PSMB7, RPS6KC1, RNF169, COA4, MSL3, RAB34, SETD2,
NHERF1, CYB5A, BECN1, TP53INP2, PITRM1, COL18A1, TMEM115, DYNC1LI1, CYBC1, TPCN1, PLEKHA7, RAB1B, IGFBP4, ORM1, STMN1, PTEN, SHARPIN, CAMK2G, USP6NL, PIBF1, TTPA, PSMA2, ABCC8, SLC25A18, LONP1,
AHDC1, ANP32E, RTN1, CDC7, TTC38, CALM1, TTF1, SERPINH1, CYP8B1, TMEM255B, CRYBG3, SMPD3, MGST1, RPL9, PDIA5, TMEM43, EML1, ZC4H2, MOGS, LYPD1, NFYA, PAOX, CRAT, KIF19, PARG,
RAD9A, ECD, R3HDM2, B4DLE8_HUMAN, THPO, GOLIM4, SF1, MANEA, MCCC1, RPS5, NCKAP1L, SG223_HUMAN, ESRP1, CCT8, PHF20L1, TNFRSF10B, ALCAM, SPPL3, DCT, XRN1, RPL13A, ABCA1, HSPG2, NME1, GUSB,
CLDN10, PTOV1, XRCC5, PSMD10, HES1, SH3BGRL3, HYI, ATF7, KCTD21, APRT, CACNA2D1, DSP, IL32, RPS7, UROS, CYP7B1, CACTIN, IGF2BP2, MLX, CBX4, TACSTD2, AP2M1, ACTR3, CMTM5, EML2,
LGALS3BP, COL1A2, CCPG1, PPY, LRSAM1, NR0B2, TRMT10C, PDS5A, PGAM1, VWF, RNF186, TOMM20, RPL11, TM2D2, F11, GTF2H5, SGCA, RDH16, PTMA, RRP8, ZNF575, PUS3, ATP5MC3, MOCOS, UGT1A6,
KCNK6, RLIG1, CAV2, CAMK1D, GFRA2, SOS1, SH3BP5L, BCL11B, MICAL3, CYP20A1, LRRC32, PRF1, LMTK2, ANXA4, CTRC, CSTA, ATG2A, MICAL2, CHCHD6, NARS2, IRGQ, PSMD6, LIME1, PRKCQ, KLB,
HOMER1, ACVR1B, INS, GOLM2, CTSD, PTPRF, C2CD2L, CCNT2, L1CAM, CXCL14, DFFA, SCAMP3, RANBP2, COX4I1, RALGAPA2, SH3GL1, CERT1, PROC, AMDHD1, TENT2, GYPC, ECHDC2, CFL1, DDX41, AXIN1,
CRTC2, HNRNPF, MFAP5, FUBP3, SERPINB3, PEX13, LAD1, ATP12A, ARHGEF12, NMRK2, ABCB4, USP14, SH3PXD2A, ANKLE2, GMPPB, H6PD, CCL22, QARS, APOOL, FLOT2, PARP10, KRT15, CYTH4, FARS2, SLA,
CHMP2B, KLRC2, IKZF3, TMEM50A, ZNF444, ATXN7L3, DCTD, CIAO1, HOOK2, HMG20B, HAGH, MTRES1, PEX11G, SULT1A2, LARP4, PALM3, FLNC, NFATC2IP, RTTN, GPRC5C, PRSS36, MYH9, MFAP1, CYP3A43, ZFHX4,
ITPRIPL2, HNRNPDL, FOXRED2, COL17A1, WDR7, ZHX1, GPR55, HPS4, ACD, HACL1, SNF8, NDUFA10, MPDZ, SLC2A13, PDK2, ERLIN2, IRAK2, CD7, RBP4, HAVCR1, IFT88, IMPDH2, HIVEP1, PLN, GORAB,
SPIC, DUSP21, ROCK2, SPAG1, C8B, HMGN1, BLOC1S3, FCN3, EMC3, H1-4, ASS1, SH2D4A, NKRF, TMED5, MCMBP, U2AF2, FETUB, TBC1D10B, ATP5MGL, FAM114A2, MBD1, RPL29, GBA2, TNPO1, MNDA,
AUH, LYNX1, MACROH2A1, CDC37L1, FECH, KDM1B, HCLS1, WDR48, PSMC2, LRRK2, BTD, ZFYVE28, EIF5, LACTB2, NRCAM, CCR6, RNF185, EVA1A, ADH4, HELZ, FLG2, GATAD2B, CNIH2, NARS1, I3L1I5_HUMAN,
ABHD10, UBIAD1, ARL8A, SACM1L, PHKB, PSPC1, MYEF2, MIA2, GLT8D1, AP2S1, FIP1L1, FAM114A1, CAVIN3, PDHA1, POLR2C, NUP205, PEX14, LGALS1, GAD2, ATP5ME, ASCC2, CDC42EP3, NTRK1, SIGLEC10, RAPH1,
STARD3NL, SLC27A2, GNA14, SRRM1, GRPEL2, WNK1, GIGYF1, PPP1R3E, KIF1B, ATP23, DOCK4, ITPRID2, CALU, UCHL3, SDC4, KLF16, SERPINI2, B3GNT6, ARHGEF17, ATP6V1A, PLEKHA4, TCAF1, STK11, CNOT12, MYO6,
MGST2, PI4K2B, TNNT3, ARL8B, SNX27, CLASP2, FOXP1, SNRK, NIT2, CELA3B, COMMD2, IKBKG, PPFIA1, BAIAP3, EDF1, RNASET2, SYAP1, PGGHG, PNPLA6, CCAR2, FBXW4, ABCA8, IRF2BP1, VAMP4, ACKR2,
ENPP7, AGK, HEXB, SLC2A2, AKT1S1, SART1, DMAP1, NUCB2, HNRNPU, GOPC, SLC4A1AP, HLCS, PHYHIPL, H3-3A, GANAB, SLIRP, ITPR3, LARS1, PEPD, GXYLT1, PTPN21, SAMM50, CNBP, ITGAX, SYNPO2,
PAPLN, LAP3, AKT2, NPPB, RNF167, HRG, SLC7A5, TRAT1, GIPR, IQSEC2, WAPL, IRAG2, PHF23, SPATS2L, MRE11, KPNB1, MEF2A, ESF1, CREB1, GAS1, PJA2, BIN1, LCP1, ATIC, PARD3B,
SURF2, PHGDH, GFRA3, VPS53, AKR1B10, CES2, KRT18, LRCH4, SPP2, GRTP1, CEACAM5, CRYL1, TBC1D14, PCDH1, RAPGEF2, CREB3L3, ARSD, PRKCI, C1QA, ADD2, FILIP1L, ARSL, SLC16A7, RALGAPB, DNAJC21,
E2F1, VWA1, ITPRIPL1, B2M, GEMIN2, FAAH, ZNHIT2, THUMPD1, CFB, SDS, PADI4, LEMD3, PLEKHO1, EI24, ARHGAP27, HSPA9, LAMA5, DYNLRB1, E7EVK2_HUMAN, PDLIM5, CMTM8, PPP1R12C, PTGR1, ECHDC3, USP24,
STS, GNA11, UBAP2L, NSMCE1, ARL6IP5, HSDL2, RPS20, AGMO, ARHGAP35, F13A1, NUCB1, COMP, ARHGAP12, STXBP5, CBR4, MRPS31, CDC23, CDC50A, SGPP1, AIDA, NSUN2, SEMA4B, C1orf174, HTRA2, NFIX,
HEPACAM, THOC2, CTIF, PPIE, CRKL, CBX1, PLSCR4, SLC25A37, ZNF358, PTDSS2, MAN1B1, MESD, TMEM192, EFNB1, EPRS1, UROC1, DBI, SEC16A, GHDC, IARS2, TPD52L1, PLBD1, IGSF1, SAP30L, RBM39,
ISCA2, TXLNA, SULT1A1, CASKIN2, RGS19, HAO1, APEH, CD14, OTC, NECAP2, DNAJB11, DCXR, FNIP1, CYP3A4, EVI5L, ENO1, SPR, MECR, FLNB, C1S, SPATS2, ETHE1, RPLP2, RPL35, HNRNPH3,
STING1, CENPB, ASGR1, ECSIT, SIAE, G3BP1, TIMM10, CPT1A, TARS2, SNX14, DDX27, HDLBP, RDH11, RPL37, CTDSP2, MICB, GPBP1L1, CCAR1, TJP1, CLN6, CUL1, SPECC1L, ATP6V1H, MED8, EEF2,
KIF13B, HERC1, HBM, PLGLB2, PDIA3, SUGP2, RPS2, ZBTB7B, NHERF2, CPVL, GHR, CUL4A, PTGES2, SKIC8, NAGLU, RALGPS2, ARHGAP1, STX18, PSME2, PON1, SLC5A9, DCAF7, RPL10, GDI2, CCDC88B,
PEX3, CACNA1D, BRAF, OTUD5, ING3, RELN, CIDEB, BMP3, SLC25A46, FBN1, RMND1, FUT3, PROZ, L3MBTL3, EEPD1, CHTOP, BAG3, ZNF629, ALDH16A1, DHRS7, MAP1A, DNPEP, ARL4A, TPPP, NCOR2,
TAGLN, TCP1, AR, HSD17B13, SERPING1, SLC13A5, AARS2, SAFB, KCNQ1, HMGXB4, DLGAP4, ARHGAP30, RGS3, GPN3, FAAP100, NPY, YWHAQ, TAPT1, FKBP3, HCFC1, CMA1, TXN2, PPP6R1, TLE3, NDUFB9,
DUS3L, SPTLC2, RPLP0, STX10, SLC35D1, SLC19A3, SLC2A1, CALM2, MIMS2, SERPINF2, CEACAM7, LRAT, CTNNB1, PSG11, KCMF1, PLEKHG2, VMO1, BCKDK, DEPDC5, NMNAT1, TMC8, PTPRK, ASMTL, PLD1, HARS2,
NDUFA7, CTRB2, SERPINA7, MVB12A, PPCS, TXNDC5, EBPL, N4BP2L2, ABLIM2, MAN2B2, MARCKS, RAD21, LSM4, KHDRBS1, UBE2L6, KHNYN, AMACR, NPTN, RPS14, SIK3, PSMD3, LATS1, MAP2K4, GPATCH8, FYB1,
STOML2, AGXT, SETD7, AJUBA, UGT2B10, FBLN2, ATP13A1, G6PC2, SLC10A1, PSMA7, RIN2, HRC, CHD2, PROCR, BRD4, ACO2, SMG9, SEPTIN4, SRSF5, TNFRSF14, RPS27, CTSC, TXLNG, JCHAIN, DYNLRB2,
NMT2, SPTBN2, BGN, RPL24, PGRMC2, ZFP91, TM9SF1, CS, EFHD1, SBSN, RPL19, SEPTIN7, EIF3B, SEC61A1, LMNB2, RPL27, GSTA1, FLRT2, NIBAN1, LIMS2, PCK1, STAG2, DDX52, KRT19, RAB7A,
NUP155, CALD1, EHD2, PPP2CA, USP47, MICALL1, HNRNPM, TRIM25, TFG, OPTN, PNPLA2, TRIB3, PSMD2, IQGAP2, STARD4, LETM1, EPN2, STARD5, NSDHL, PBRM1, ANAPC2, ATAD2, TNIP2, AZU1, LNPEP,
CLEC1B, RBM12B, UGT1A4, VRK1, THUMPD3, RAB6A, ZNF592, TMEM87B, GPBAR1, CROCC, LYVE1, SCD, NAIP, TYMP, CCDC8, DERL2, PTBP1, ARFIP1, ZFP36L1, CPSF3, PIGK, C1R, LNPK, ITGA7, TXNL1,
DOCK11, AAK1, FBN2, MORF4L2, MDH1, INTS3, ABL2, CCDC85C, EIF4G1, SNX5, ARHGAP5, CYP4A22, ZNF777, CAVIN2, SEC23B, ROCK1, DOLK, C6, ZC3H18, COASY, REPS1, NFIL3, KLK1, NUP107, SLC38A10,
NPC2, SCTR, PDIA6, IK, GMPR2, CEL, QRICH1, PACSIN3, MECP2, ACSM2A, CBS, UGT1A9, ALDH5A1, NACA, ARHGEF10L, DAB2, HSPA5, TRIM21, SARS1, AHR, NCOR1, BCL6, IGF2, PSEN2, COL14A1,
FMO5, AKAP7, CALCOCO2, CDC37, ACAD9, ICE2, TRIM24, GPT, DIABLO, SPCS2, RPS28, VPS35, ANKS4B, GPI, SMAD4, CFHR4, HOOK3, PLPP6, PITHD1, ST3GAL2, COPS3, TMBIM1, C1QB, TMX1, MMAA,
NPEPL1, MRPS9, SLCO1A2, ARHGEF7, NBPF12, PLS3, CC2D1B, SNX3, ERC1, SRP54, SENP6, METTL1, SHBG, CIRSR, COQ2, H4C13, RCN2, NDUFAB1, IGFBP1, MAP7D2, GK, COMTD1, PVRIG, CD48, AIFM3,
PCF11, RBL2, DYNC1LI2, GATAD2A, TM4SF4, DEF8, NFRKB, ZNF446, COXFA4, DCTN2, SLC35A5, NOP10, SNW1, PSD3, NELFB, RABL6, B4GALT7, EBNA1BP2, FAM20C, GOLGA3, LAGE3, TMEM248, TMED1, OCLN, PEA15,
EDN1, SMAD2, IDH3G, S100A12, RNF130, ARHGAP15, KCNK10, PHACTR2, HIPK2, SHMT1, RBBP6, ADD1, SEC24C, TMEM62, NOP56, LAMA2, TRIP10, CAV1, JUP, ETF1, PARN, CD59, MINK1, ANXA1, CSTF3,
THOP1, NR2F2, KPNA4, MIB2, ZFP36L2, CCL3L1, HIP1R, MT1G, CXADR, GDAP2, STX7, ALDH1B1, CMIP, CORO1B, MFAP4, PTPN9, CENPV, FLRT3, GLDC, RMDN3, PTP4A1, CA3, SULF2, IMPACT, PTPRA,
GNE, RPL7, TRAF3IP2, AKT3, MRPL43, EWSR1, ZNF106, NAB2, DVL2, CD163, CHMP1A, PGLS, BYSL, EPS8, CSGALNACT2, PRPF40A, DRAM1, DNASE1, PTRHD1, ABCB6, EHHADH, BCL7C, UCK1, RIC1, STAT1,
LARP1B, ITGA2, MTDH, CBFA2T2, MARCHF4, HNRNPH1, NFKB1, KCNJ5, TFR2, PHF3, PM20D1, CPD, RPTOR, DENR, LRRFIP2, GRPEL1, PMPCB, PCGF5, ENTPD1, C4A, PDXDC1, DENND4A, SETX, SUPT5H, ATF1,
LRTM1, ADAMTSL4, DTX3L, TPP2, FOXP4, COL4A1, EIF5A, LAT, NPEPPS, SLC25A15, CHMP5, DARS2, POU3F2, PVR, THYN1, NLGN4Y, KLHL22, UNC13D, SMARCAL1, SULT1E1, ZDHHC20, POLE4, ATG13, COA5, THAP7,
SPINK1, PPP2R2A, NSF, PRDX4, ZNF407, BAD, PTH1R, PEBP1, IFI30, BAG1, MTHFS, RGL1, MON1A, FRMD8, SUN1, ACBD5, SENP7, ABCC3, MTMR6, BCL2L10, PHF2, NR1H3, EML3, SLC46A1, MB21D2,
CCT3, CANX, LRBA, SLC22A9, CERS2, SLC22A7, PYGB, CPA4, CTBP1, SNAP23, LIMD1, EP400, SPI1, VAC14, MARCKSL1, EMILIN1, SIGLEC7, MORC2, GGH, NPC1L1, CLK3, DOK4, SEPHS2, RPS17, RAB8B,
FGD4, DEPTOR, REEP6, F10, FAM3A, MSRB3, ORAI1, SSB, AMPD2, LIPT1, ETFA, CUX1, EMC1, RABEP1, BHMT2, GFUS, A8K9N1_HUMAN, PPP6R3, APOA5, SULT1A3, TSPAN9, FUCA2, GNMT, PLEKHF2, PON3,
AOC3, SRSF4, MRPL35, HBA2, BIRC2, ENO2, SPG21, SERPINB9, EIF1B, A2M, SLC16A10, RPS8, RCN3, AP1G2, CDKN2AIP, CIAO2B, TERF1, RESP18, USP7, KIAA0232, SLC25A20, TERF2IP, COL5A3, PGM2, ZNF185,
KIF5B, HEXA, ATAD2B, LPIN2, MGMT, FAM162A, LAMC1, RSF1, LEMD2, FKBP15, UGT2B17, ZMAT2, ATP5F1A, UGGT1, RFLNB, STXBP3, ARSA, SP3, MAN2B1, CPM, PBXIP1, SIN3A, ME1, POMGNT1, UBXN4,
GAPVD1, CEP44, UBE2Z, INF2, HPRT1, HNRNPA1, DGAT2, SYNJ2, REEP1, PRDX6, PDLIM3, SCPEP1, ENTPD5, CA5B, FOXK2, WRNIP1, JAK1, ABHD12, MRC2, SCP2, SRPK1, CASC3, NUFIP2, PPP2CB, F2,
CMC1, ASCC3, CEP350, MRGBP, SZT2, ATP2B2, UNC119B, KRT10-AS1, H4C16, MAPK7, DOK3, MRTFA, EPPK1, ALMS1, PGM3, REPS2, YBX1, ARHGAP33, CA11, XPNPEP1, GSK3B, LRRC17, MS4A6A, RTRAF, GOLGA1,
QPRT, LASP1, PBX2, ARHGEF40, METTL22, ARNT, CYC1, DERA, TUBA4A, SHISA4, XYLT2, PLG, REXO1L1P, ARHGAP32, CLTA, AVPR1A, MIA3, TCIRG1, PGM2L1, HTATIP2, LDHB, PSMD13, YIPF5, NR5A1, TAOK3,
NEXN, PPP1R13L, CCDC9B, SERPINB6, ACSM5, OSGIN1, FOXA3, GOLGA4, CDH13, CPS1, UBL5, STX4, CFHR2, NOS3, AURKB, PNN, CAAP1, ERP27, TMF1, SERPINA6, IGF2BP3, C1orf198, CHAC1, SDF4, ACY3,
RALGPS1, PPM1K, TRIM65, TPBG, DOCK5, ARHGEF2, NDUFV1, BCCIP, HDAC5, LATS2, HTATSF1, ATP13A3, HMG20A, CDO1, KIDINS220, STBD1, TBC1D22B, ZFYVE16, GSTO1, ORM2, SCYL3, C19orf33, STK10, SEM1, BOD1L1,
H0YN99_HUMAN, PDE3B, HP, VSIR, ZSCAN29, ZXDC, SEC14L4, ITGA1, BCL2L13, RPS15, MSN, IAPP, FLG, HNRNPA0, RINT1, GCAT, HAO2, APP, SCYL1, NEK9, MT-CO2, LEO1, ARPC5L, ASF1A, ENTR1,
ATP2A2, CD72, API5, CNDP2, TACO1, TTC28, ZFYVE26, FMNL1, TSC2, LOC440335, MSTO1, MIER1, PHYHD1, SERINC1, CMAS, CYP2C9, DAO, RBM15B, PODXL, UBASH3B, H4C8, HNRNPK, LRCH3, TXNDC15, PCBD1,
DEK, ASB9, MRPL49, HYPK, IL22RA1, TBC1D25, NQO2, SEPTIN1, UNK, RPIA, NEK6, CAST, FEZ1, SLC28A1, KRT7, MECOM, GPAM, TPRA1, CA13, DOCK6, DNM1L, LMNA, NAP1L1, ABCC11, PSMA5,
SRRT, MID1, EMILIN2, CD68, PPIB, NOMO1, SACK1H, GOT2, PPT1, COPZ1, TRRAP, ENPP1, BBX, CYP4F11, ATP1A3, DYNC2H1, AMBRA1, SLC66A2, CAPZB, OCIAD1, AKR1A1, CYP1A1, TPM2, POSTN, PDE3A,
BCR, NFS1, IDS, PDIA2, HNF4A, CCND1, KIFC2, BAIAP2L1, IVD, CDA, RACK1, NDUFB1, NDUFS2, CYP2D6, BABAM1, RPL22, PLAAT3, OVCA2, WASH6P, TOM1L1, PRRC2C, MYL7, MPRIP, RERE, CKAP4,
CA2, CLPTM1, SCGN, NAAA, DCAF1, FEN1, FMR1, SND1, RAB39B, BKGD, PELO, PMVK, PRKCD, TTC5, RUNX1, PALLD, AADAC, SAP30, VPS29, ANXA5, APOL4, MYD88, SRP68, DNAJC1, ALPL,
ZCCHC3, H4C1, AKR1D1, DOCK1, ADAR, PRKCH, PSMD11, CAMSAP1, REG1B, C11orf68, COPB2, STX17, ARFGEF2, PSG4, LPGAT1, GLYCTK, PKN1, PSMB10, RPS6KA4, FYCO1, RIPOR1, COX8A, GCH1, OGT, CYP4A11,
TMEM230, AVEN, ETV7, NUCLEOLIN, DHRS1, TMEM245, LIPC, TCEAL4, LACTB, SPAG9, MED15, TGIF1, AFAP1, SLC2A9, PHLDB2, CD38, TINAGL1, MCC, SLTM, KDM2B, ATP1B1, PPP1CB, HSP90AB1, SHANK3, DNAJC9,
MSMO1, USP34, SNX17, SMARCA4, MCAT, SIRT5, ODF2, CTAGE1, NCOA5, MME, HECW2, APLF, FAM89B, PLA2G2A, PRKAR1A, TSC1, ANXA7, POR, CHMP6, MIDEAS, SEH1L, ABCC12, SMUG1, NOL8, NMT1,
ZNF471, BSG, TXNL4A, GARS1, ACADL, FCGRT, CNPY3, MTHFD1, ARAF, FAF2, COX6A1, CTR9, FDX1, OTUB1, C5orf15, KANSL1, SLAIN2, GTF2H1, RPRD1A, CRK, UQCRC1, EIF4A2, SFRP5, PTPN2, GIT2,
RETREG3, DNTTIP1, CCT5, KIF1C, FGFR2, AKAP8, KRI1, MAP4, ZFYVE19, DHODH, PTGFRN, ASPH, ZFHX3, THOC5, SYTL4, USP33, CARS1, TIMM50, CTH, REXO4, GBA1, GNA12, TARDBP, UBA52, BLTP3A,
TOP2B, VIL1, HBA1, GLS, CYP27A1, HNRNPUL1, AMBP, METAP2, DDX47, DNAAF3, PRPF40B, H4C12, LUM, ARHGEF5, NCOA6, STK17B, NEDD4L, COLGALT1, DNAJB6, HPD, MCM10, TFRC, TERF2, ZC3H4, RIPK2,
F12, NCSTN, ALAS1, FXR2, IGSF8, CHD4, ZFC3H1, PICALM, VBP1, CRYBG1, JADE2, MT1H, NUP160, ALG9, KGD4, MTMR1, PRKAG1, BET1, DNLZ, CHD1L, SSBP3, VASP, EIF3J, SLC30A9, DNAJC25,
FA2H, RGS18, COMT, PPP1CA, SPRYD4, BLOC1S2, ICAM3, SH3KBP1, WDFY3, DAAM2, CDH1, PLXNB1, GZMH, SNRPA1, SLC17A1, DDOST, F5H8K0_HUMAN, JUNB, MPG, RBP5, UGT2B7, ARMC6, PEMT, VCPIP1, PARK7,
PHF1, HACD2, AHCY, RNF113A, CCRL2, CTSA, LIPA, DUT, MAP2K1, SP110, POTEI, CPEB4, IGFBP2, USP48, E7EQL1_HUMAN, ASAH1, FHOD1, CPA2, FAM20A, CMC4, ATL3, CD99, CAP1, ACSM2B, PIM3,
P3H1, GZMK, CYP2B6, CDR2, TMED4, SEPTIN6, PHAX, BCO2

Identifier: BTO:0000345
Parent terms: is a endocrine gland
Child terms with annotated genes: liver (4841); pancreas (817)
